Organism: Homo sapiens
Source: ChEA3 tissue library, other lower GI
Content: genes co-expressed with the factor in samples of this tissue

Co-expressed genes (300):
AC087651.1, MARK2P13, GUCA2B, NR0B2, HAPLN2, MTCO1P3, SPATA31D3, RP11-192C21.3, SPRR1A, CRYBG2, MYL2, TRIM15, VTI1BP3, MTCYBP4, NMRK2, RP11-173M1.3, DUX4L17, NPPB, TMEM86B, ACY3, MTND5P4, CT476828.20, RP11-263C16.2, NDUFA3P6, CTC-661I16.2,
RP11-809N8.5, MTCO1P45, HAPLN4, GNG13, AKR7A3, RARRES2P3, C11orf86, ZIC3, MYBPC3, ARL14, MTCO1P12, MTCO1P7, MYH6, RP11-927P21.4, LTK, PPP1R14D, MTCO2P2, MTCO1P23, MTND2P13, RP3-477M7.6, C1QTNF12, GLTPD2, RP3-399J4.1, SPATA31E2P, CRNN,
GGN, MTCO1P53, RP11-147B8.4, DGAT2L7P, IGLV3-9, CASP16P, SPATA31E3P, B3GNT8, CTAG2, MTND4LP1, MATN4, TRMT112P4, MTCO3P38, APOBEC1, MTND4P6, NKX2-5, ESRRA, SOD1P1, MTCO1P46, IGHV1OR15-3, OR10T1P, SPRR1B, RP11-230C9.1, RP11-109P14.2, ABCG5,
MTCO3P27, RP11-554D14.1, AC236040.1, SPRR2A, CLUHP8, RP11-164A6.1, NEU4, SSUH2, MTND3P25, ASPDH, MTCO1P47, RPL21P33, PRKCZ, SLC9A3P2, AP000358.5, AE000660.4, OR5M2P, RP11-168J5.2, RP13-324D24.1, SIGLEC21P, SPRR3, MAGEB1, IGSF23, RP11-263F14.3, INS,
TMEM132E, MTRNR2L13, IGLV3-12, CREB3L3, RP11-646I19.1, GPRIN2, MED15P6, RAB17, OSGIN1, WDR95P, AKR1B10, IGHV1OR21-1, LRIT1, RP11-757F18.3, LCE2A, MTCO1P18, PPDPFL, TM4SF4, RILP, IGHV3OR16-15, TMEM150B, C2orf78, PHGR1, RP11-74B21.1, BAIAP2L2,
CBR1, TUBBP8, SIGLEC29P, PPP1R11P1, TMEM82, TM4SF5, EEPD1, RP11-1281K21.9, SERPINA12, CTB-147N14.7, CYP2C44, RP11-273P3.1, RP11-556I14.3, USP9YP26, ZCCHC13, ZNF971P, CTB-60E11.11, RP11-822P1.1, WFDC5, AC135999.2, ERICH4, MRPS11P1, CDC42BPG, CARD10, TRAF4,
LCE1A, OR6S1, ACADS, SLC39A4, IGLVV-66, TUBB3P1, ARHGEF16, CTD-2007F2.1, RP11-361A23.2, ATP5MGP7, RP11-219G17.6, RESP18, TIGD3, KIFC3, RP4-604G5.3, RARRES2P11, PIEZO1P2, KRTAP9-1, DEFB118, RP11-163O19.11, SLURP1, GPT, MB, RP11-295P22.2, RP11-398A8.2,
CST13P, CRYGB, MTND4P5, MTND5P29, DHDH, SPATA31A6, RBM22P6, TAAR5, RP11-296L22.7, PDX1, CIDEC, MTCYBP13, CRCT1, PTK6, CEACAM18, AL132640.1, CTD-2275D10.2, NAGS, ITPKA, RP11-59E19.3, FMO11P, IGHV4-4, ENTPD8, MTND2P33, SLC51B,
MTND6P19, PCYT2, RP11-197P3.1, MLXIPL, PEPD, RP1-253B10.2, RP11-193H5.9, COMTD1, NGEF, HEBP1, ACBD4, RP11-713P14.1, TCAP, RP11-646D13.1, RP11-15D14.2, RP11-388E23.3, AF277315.13, SYT8, PRKCD, FAM236A, REXO1L12P, TP53I13, NHERF4, IGHV4-55, IGLJ6,
ELMO3, CYP4F12, S100A14, GKN1, GPR35, RP11-392L5.2, SLC2A5, ZMYND15, RP11-216M21.9, RP11-480O10.2, SLC25A5, KRT74, TKFC, CBLC, EPS8L2, AC024060.1, C1orf115, CCDC63, RP13-16H11.9, ATG4D, MTND4P21, TMEM253, ADAP1, UCN, VILL,
PRR15L, KIF2B, CICP17, CLDN23, Z69890.1, MISP, SLC5A11, SPATA31D4, MIGA2, SPRR4, BPIFA1, TLDC2, BEGAIN, HIP1R, ANO9, GLRA4, CENPVL3, PLA2G2E, RAPGEFL1, SFRP5, SPRN, PGBP, ADI1, ABTB2, PPP1R16A,
PARP12, ANXA13, ALS2CL, KRT78, SMIM24, AC073325.2, SCAMP5, HTATIP2, TPRN, CYSTM1, DQX1, KIR3DL3, KRT8P38, RPS6KA1, IGLV5-48, AC007908.1, MTND2P24, CAPN13, RP11-375A20.1, BAK1, ABCG8, RP11-49P4.7, RP11-678D18.1, TREHP1, TTLL8

Transcription factor: TBX10 (T-box transcription factor 10)
